amikacin
Homo sapiens, DSigDB

Evidence: text mining of abstracts

Genes named with it (11):
- EFEMP2 (EGF-like fibulin extracellular matrix protein 2): PMID 22808729, 24607428, 24684986, 22808691, 24486172, 24989663
- HSPD1 (heat shock protein family D (Hsp60) member 1): PMID 22168976, 20548899, 23226012, 23226012, 19915104, 23493797
- VIM (vimentin): PMID 21670192, 21635662, 21078604, 22348803, 20360397
- AMBP (alpha-1-microglobulin/bikunin precursor): PMID 20424552, 23723727, 21029317, 23002406, 23352074, 20637675
- SERPINF2 (serpin family F member 2): PMID 19758829, 24684983, 20455408, 22399177, 22399180, 23155006
- SLC7A1 (solute carrier family 7 member 1): PMID 23416261, 24891106, 22948873, 23029749, 20455408, 23315267
- SLC9A6 (solute carrier family 9 member A6): PMID 20685628, 21473092, 24900282, 21466040, 23959306, 22824661
- CYLD (CYLD lysine 63 deubiquitinase): PMID 21624232, 21612509, 20873482, 21654112, 24031725, 21400746
- PLXNA3 (plexin A3): PMID 22868103, 22322815, 24970958, 23621723, 22766652, 24973319
- SUMF2 (sulfatase modifying factor 2): PMID 23874331, 23322605, 21702229, 23877783, 23587779, 23259910
- KSR1 (kinase suppressor of ras 1): PMID 23509756, 21602347, 22371352, 21030831, 22760149, 23726465
